Monocyte differentiation antigen CD14 (CD14)
Therapeutic Target Database, clinical trial target

Gene: CD14
Synonyms: Myeloid cell-specific leucine-rich glycoprotein
Function: In concert with LBP, binds to monomeric lipopolysaccharide and delivers it to the LY96/TLR4 complex, thereby mediating the innate immune response to bacterial lipopolysaccharide (LPS). Acts via MyD88, TIRAP and TRAF6, leading to NF-kappa-B activation, cytokine secretion and the inflammatory response. Acts as a coreceptor for TLR2:TLR6 heterodimer in response to diacylated lipopeptides and for TLR2:TLR1 heterodimer in response to triacylated lipopeptides, these clusters trigger signaling from the cell surface and subsequently are targeted to the Golgi in a lipid-raft dependent pathway. Binds electronegative LDL (LDL(-)) and mediates the cytokine release induced by LDL(-). Coreceptor for bacterial lipopolysaccharide.

Drugs by highest clinical status
Phase 2: IC14
